Gene list: PMC6825138-41598 2019 52063 MOESM1 ESM.xlsx-8 STRING BP Up-Gene Names 5
Species: Homo sapiens
Database: Enrichr library Rummagene signatures
Study: PMC6825138
Set type: gene sets mined from supplementary tables of open-access papers
Resource: https://rummagene.com/

Labelled up (17):
ACTA1, EIF4A1, GAPDH, H1-2, H2AC4, H2AC8, HMGB1, HMGB2, HNRNPA2B1, HNRNPK, HRG, PRDX5, RIDA, TXN, VIM, VPS35, YWHAQ
